renovascular hypertension
Rattus norvegicus, Rat Genome Database disease ontology annotations

Hypertension due to RENAL ARTERY OBSTRUCTION or compression.

Identifier: DOID:1591
Synonyms: Goldblatt Hypertension; Goldblatt Syndrome; renal vascular hypertension
Parent terms: is a renal hypertension
Evidence codes: IDA direct assay; IEP expression pattern; IMP mutant phenotype; ISO sequence orthology

Genes annotated directly (38):
- Ace (angiotensin I converting enzyme): IEP PMID:22342460 | treatment, IDA PMID:20630208
- Adm (adrenomedullin): ISO PMID:15284680
- Adrb1 (adrenoceptor beta 1): IDA PMID:15592645; IMP PMID:17278011
- Agtr1a (angiotensin II receptor, type 1a): IEP PMID:9644212; IMP PMID:16796846; IMP PMID:21326341
- Agtr1b (angiotensin II receptor, type 1b): treatment, IEP PMID:9644212
- Agtr2 (angiotensin II receptor, type 2): IDA PMID:21189405; IMP PMID:18158356
- Avpr1a (arginine vasopressin receptor 1A): IEP PMID:15613739
- Camk2d (calcium/calmodulin-dependent protein kinase II delta): treatment, IEP PMID:26619200
- Ccnd2 (cyclin D2): IEP PMID:26300251
- Cma1 (chymase 1): IEP PMID:15869764
- Cxcl10 (C-X-C motif chemokine ligand 10): IDA PMID:17062848
- Cxcr3 (C-X-C motif chemokine receptor 3): IDA PMID:17062848
- Dyrk1a (dual specificity tyrosine phosphorylation regulated kinase 1A): treatment, IEP PMID:26619200
- Eif4g2 (eukaryotic translation initiation factor 4, gamma 2): IEP PMID:12708758
- Fn1 (fibronectin 1): IDA PMID:17324142
- G6pd (glucose-6-phosphate dehydrogenase): treatment, IEP PMID:22684021
- Gja1 (gap junction protein, alpha 1): IEP PMID:11422751
- Gja5 (gap junction protein, alpha 5): IEP PMID:11422751
- Havcr1 (hepatitis A virus cellular receptor 1): ISO PMID:22923545
- Hdac8 (histone deacetylase 8): treatment, IEP PMID:27673327
- Kcna1 (potassium voltage-gated channel subfamily A member 1): ISO from ClinVar
- Lama2 (laminin subunit alpha 2): IEP PMID:10773239
- Lcn2 (lipocalin 2): ISO PMID:22923545
- Mpo (myeloperoxidase): IEP PMID:19549002
- Nos1 (nitric oxide synthase 1): IEP PMID:16788145
- Nos3 (nitric oxide synthase 3): ISO from CTD PMID:18641695
- Pcnt (pericentrin): ISO from ClinVar
- Pdgfa (platelet derived growth factor subunit A): IEP PMID:17439406
- Pkd1 (polycystin 1, transient receptor potential channel interacting): ISO from ClinVar PMID:25741868
- Prl (prolactin): IEP PMID:17316702
- Ptger3 (prostaglandin E receptor 3): IEP PMID:16788145
- Ptgs1 (prostaglandin-endoperoxide synthase 1): IMP PMID:17766473
- Rela (RELA proto-oncogene, NF-kB subunit): IEP PMID:18032469
- Ren (renin): ISO PMID:22378822; ISO PMID:2240003
- Slc9a1 (solute carrier family 9 member A1): treatment, IEP PMID:12218313
- Slc9a3 (solute carrier family 9 member A3): treatment, IEP PMID:12218313
- Spp1 (secreted phosphoprotein 1): IDA PMID:12620700
- Srsf1 (serine and arginine rich splicing factor 1): treatment, IEP PMID:26619200
